Organism: Sus scrofa
Source: Gene Ontology annotations
Aspect: molecular function
Evidence codes: IBA biological aspect of ancestor; IEA electronic annotation; ISS sequence or structural similarity

Genes annotated directly (4):
- BRD3 (bromodomain containing 3): enables, IBA; IEA
- BRD9 (bromodomain containing 9): enables, IBA; IEA
- MDC1 (mediator of DNA damage checkpoint 1): enables, IEA; ISS; IBA
- BRD1 (bromodomain containing 1): enables, IBA; IEA

Genes annotated directly: enables, IBA (12):
BRD2 BRD4 BRD7 BRDT BRPF1 BRPF3 JADE1 JADE2 JADE3 MLLT10 MLLT6 PHF14

Genes annotated directly: enables, IEA (11):
ZCWPW1, PIH1D1, TP53BP1, HDGFL2, TONSL, YEATS2, MECP2, CHD1L, ATAD2B, THAP7, STK38

Further genes annotated to more specific terms (59):
- YEATS4 (YEATS domain containing 4)
- POU5F1 (POU class 5 homeobox 1)
- PWP1 (PWP1 homolog, endonuclein)
- DNAJC2 (DnaJ heat shock protein family (Hsp40) member C2)
- TNRC18 (trinucleotide repeat containing 18)
- L3MBTL2
- MORC4 (MORC family CW-type zinc finger 4)
- KMT2E (lysine methyltransferase 2E (inactive))
- PHF1 (PHD finger protein 1)
- CDYL2 (chromodomain Y like 2)
- ZCWPW2 (zinc finger CW-type and PWWP domain containing 2)
- SPIN1 (spindlin 1)
- ACRBP (acrosin binding protein)
- SUV39H2
- CBX2 (chromobox 2)
- RAG2 (recombination activating 2)
- MSH6 (mutS homolog 6)
- TTLL12 (tubulin tyrosine ligase like 12)
- ING3 (inhibitor of growth family member 3)
- PHF8 (PHD finger protein 8)
- ZMYND8 (zinc finger MYND-type containing 8)
- MTF2 (metal response element binding transcription factor 2)
- TRIM24 (tripartite motif containing 24)
- NCAPG2 (non-SMC condensin II complex subunit G2)
- A0A480SS62
- CBX4 (chromobox 4)
- CDYL (chromodomain Y like)
- SPIN2B (spindlin family member 2B)
- SPIN3 (spindlin family member 3)
- TAF7 (TATA-box binding protein associated factor 7)
- TAF3 (TATA-box binding protein associated factor 3)
- HLTF (helicase like transcription factor)
- TDRD3 (tudor domain containing 3)
- ING2 (inhibitor of growth family member 2)
- PHF13 (PHD finger protein 13)
- DNMT1 (DNA methyltransferase 1)
- ATRX (ATRX chromatin remodeler)
- KDM4A (lysine demethylase 4A)
- ZMYND11 (zinc finger MYND-type containing 11)
- LRWD1 (leucine rich repeats and WD repeat domain containing 1)
- CHD5 (chromodomain helicase DNA binding protein 5)
- MLLT3 (MLLT3 super elongation complex subunit)
- UIMC1 (ubiquitin interaction motif containing 1)
- MBTD1 (mbt domain containing 1)
- USP15 (ubiquitin specific peptidase 15)
- PHF19 (PHD finger protein 19)
- MORC3 (MORC family CW-type zinc finger 3)
- JARID2 (jumonji and AT-rich interaction domain containing 2)
- CBX1 (chromobox 1)
- DPF2 (double PHD fingers 2)
- PHF2 (PHD finger protein 2)
- UHRF1 (ubiquitin like with PHD and ring finger domains 1)
- ING5 (inhibitor of growth family member 5)
- SPIN4 (spindlin family member 4)
- FMR1 (Fragile X messenger ribonucleoprotein 1)
- SUZ12 (SUZ12 polycomb repressive complex 2 subunit)
- MPHOSPH8 (M-phase phosphoprotein 8)
- RNF169 (ring finger protein 169)
- ING1 (inhibitor of growth family member 1)

GO term: histone reader activity
A chromatin adaptor activity that brings together a protein and a specific form of histone, either modified by a post-translational modification, or the unmodified form. Histone readers have roles in many processes, including in centromere function or in modulating the accessibility of cis-regulatory regions to the transcription machinery.
Identifier: GO:0140566
Synonyms: histone reader
Parent terms: is a chromatin-protein adaptor activity
Child terms with annotated genes: ubiquitin-modified histone reader activity (6); histone H3 reader activity (54); histone H4 reader activity (13); unmodified histone reader activity (1); histone H1 reader activity (1)
